# perinucleolar chromocenter

Organism: Bos taurus
Source: Gene Ontology annotations
Aspect: cellular component
Evidence codes: IEA electronic annotation

A chromocenter adjacent to the nucleolus.

Genes annotated directly (2):
- PIWIL2 (piwi like RNA-mediated gene silencing 2): located in, IEA
- TINF2 (TERF1 interacting nuclear factor 2): located in, IEA

Identifier: GO:0010370
Parent terms: is a chromocenter
